Set: Spinocerebellar ataxia
Species: Homo sapiens
Database: Enrichr library Rare Diseases AutoRIF Gene Lists
Set type: genes associated with a disease
Resource: https://amp.pharm.mssm.edu/geneshot/

Genes (114):
ADA, AFG3L2, AFP, APOE, APP, APTX, ATM, ATN1, ATR, ATXN1, ATXN10, ATXN2, ATXN3, ATXN7, BAX, BDNF, BECN1, BLM, BRCA1, BRCA2, C2, C3, C9orf72, CA2, CACNA1A,
CASP3, CAV2, CD4, CDKN1A, CEACAM5, CHEK1, CHEK2, CIC, CIT, COIL, CRX, DMPK, ERG, FAP, FGF14, FMR1, FUS, FXN, GAA, GAN, H2AX, HLA-A, HP, HPRT1, HSPA5,
HSPB1, HTT, ITPR1, KCNA1, KCNC3, KCND3, KLHL1, KY, MALL, MBNL1, MDM2, MRE11, MSC, MTOR, MYC, NBN, NES, NOP56, PCNA, PCP2, PDYN, PLEKHG4, PML, PNPLA6, POLG,
PPP2R2B, PRKCG, PRKDC, PRKN, RAD50, RAD51, RAN, RHO, RPA1, S100B, SACS, SCD, SETX, SIL1, SOD1, SPG7, SPTBN2, SQSTM1, SRI, STUB1, SUMO1, TBP, TDP1, TERT, TG,
TGM6, THY1, TNR, TOP1, TOP2A, TP53, TRH, TTBK2, TTPA, TWNK, VCP, XRCC1, XRCC5, XRCC6
